Organism: Homo sapiens
Source: ChEA3, ARCHS4 co-expression library
Content: the 300 genes whose expression follows the factor's most closely across public RNA-seq samples

Co-expressed genes (300):
SCGB1C2, LY6G6F, SCGB1C1, TREML1, NAT8B, PPBPP2, DDX11L9, GSTA6P, CFAP161, CXCR2P1, PTCRA, CABP5, CMTM5, ACRBP, PF4V1, AQP10, PPBP, DDX11L2, DDX11L10, MAP3K7CL, CLEC1B, CAVIN2, RGS18, DDX11L1, BEND2,
GP9, TUBB1, GP6, GP1BA, RUFY1, SMIM5, RGS10, GRAP2, TUBA8, ALOX12, LIMS1, MIR1199, PTP4A2P2, PTGS1, SELP, ENKUR, NT5M, PF4, DAPP1, E2F6P4, ZNF185, CETP, MARCHF2, DDX11L16, H2AC6,
LGALS12, KIF28P, SH3BGRL2, NT5C3A, MLH3, ELOVL7, MMD, FRMD3, MAX, RRM2P3, WHAMMP2, SPX, RSU1, MFAP3L, SLFN14, PIP4P2, TSPAN33, TMEM40, GGTA1P, ITGA2B, PRKAR2B, ESAM, GLYATL1P1, NCBP2L, LY6G6D,
TMEM91, GNG11, F13A1, OST4, GFI1B, BPIFB3, TRIM40, FAXDC2, AGBL5, PLA2G12A, PTPN18, RGS6, RPL23AP7, SPDYC, SMOX, CPNE5, ARHGAP6, GASK1A, THEM5, CARD19, MFSD2B, METTL21EP, HACD4, CTSA, GPR55,
TMEM140, PLAAT1, GP1BB, CCDC175, ITGB3, MINDY1, BMP6, UBXN11, XK, SNN, RAB37, FERMT3, SCFD2, PGRMC1, CTDSPL, EFHC2, KIF2A, LSMEM1, TRBV7-5, SNAP23, LY6G6E, DYTN, TRIM58, SKAP2, TRAPPC3L,
LIMS3, TLR5, CDKN2D, GMPR, UBL4A, RAB27B, HEXIM2, PRUNE1, VSIG2, PDZK1IP1, SLC35D3, NCOA4, H3C10, GP5, SLC24A3, MCUR1, RNF11, LEPROT, LGALSL, CCDC92, NCK2, TRAPPC1, ANHX, ARHGAP18, PXT1,
CD226, PLEKHA8P1, SMPD4P1, EGF, WHAMMP3, TNFSF4, RAB32, VN1R110P, RAB4A, GRB14, GUCY1B1, P2RX1, LAMTOR1, ABLIM3, PEAR1, DDX11L8, ZMYND12, MPP1, PROSER2, CA2, OR2W3, LDLRAP1, MEPCE, CDC14B, TRBV7-4,
WBP2, TMEM185A, HSD17B3, BANK1, PTGIR, ANKDD1B, OR7E36P, PSTPIP2, SLA2, TBXA2R, ARPC1B, TRPC2, OR6R1P, GNB5, TAGLN2, VCL, ST3GAL3, SAMD14, TP53TG3D, SUSD1, RAB31, PLEKHO1, FAM81B, SMIM3, AGPAT1,
EMC3, PADI4, TPST2, NDUFAF4P3, MYZAP, PGBD4P1, OAZ1, ANKRD55, SH3BGRL, RD3L, SPOCD1, PDE5A, ENDOD1, TMSB4Y, GPX1, ANO6, PDLIM1, PCSK6, MTPN, SEC14L5, PRR7, GIPC3, INKA1, CAPN11, LRRC32,
ILK, FAM110A, HBQ1, MPL, MEIS3P2, TUBA4A, CHRNA2, MFSD1, CCT6A3P, RSPH14, SEPTIN5, NRGN, PCGF5, SYTL4, MOB2, NDUFAF3, LPAR5, CCND3, TM6SF1, SCN1B, GCOM1, CNST, LANCL3, PARVB, MED12L,
MIGA2, NIFKP3, TAF10, ASS1P1, DOK2, ZNF542P, SBSPON, TAL1, DUSP22, OR2B6, LY6G5C, FKBP1B, SLC10A3, MSANTD3, GNAZ, RNF43, RAB11A, DCLRE1A, SVIP, CHMP6, SNCA, RPA1, TSPAN18, RHOBTB1, PTPN12,
MTFR1L, PCYT1B, MORC1, CIMAP1A, OR2B2, TP53TG3F, AKIRIN2, EHD3, RABGAP1L, TMEM219, IKBKG, RNF212B, VEPH1, YIF1B, NEXN, ANKRD9, H3P6, KCTD20, RASA3, GAS2L1, SLC40A1, UXS1, SH3BGRL3, ZNF271P, SAXO6

Transcription factor: ZGLP1 (zinc finger GATA like protein 1)
